Organism: Homo sapiens
Source: Enrichr library NCI-60 Cancer Cell Lines
Set type: genes highly expressed in a cancer cell line relative to other lines
Resource: http://biogps.org/downloads/

Genes (196):
AASDHPPT, ACSBG1, ADAM10, AK2, AKT3, AMDHD2, ANKS1A, AP1S2, APOC2, APOE, APOL5, ARHGEF2, ARMCX5, ARSA, ASB9, ATM, ATP6V0A1, ATP8A2, BCAN, BCKDHB, BCL2A1, BEST1, BHLHE41, BIRC7, C21orf91,
CA14, CAMK1G, CAPG, CAPN3, CCL18, CD200, CD320, CD63, CDC16, CDK2, CDK5R1, CEACAM1, CGGBP1, CHAC1, CLCN7, CLEC11A, CNPY2, COX4I1, CSF2RA, CSPG4, CST2, CTSK, CYLC1, CYP27A1, CYP7B1,
DCLK1, DCLRE1C, DCT, DIAPH2, DLL3, DNASE2B, DUSP10, DUSP4, EDNRB, EIF2S2, ERP29, EYA3, FRMD4B, FXYD3, GJB1, GLB1L, GLRX2, GPM6B, GPR143, GPR19, GPR4, GREB1, H2AC6, HADHB, HERC2,
HERC2P3, HEXA, HEY1, HNMT, HTR2B, IFI16, IFT81, ISG20, ITGA7, IVNS1ABP, KCNJ13, KCTD15, KIF17, LDB3, LGI2, LYSET, LYST, MAP4K3, MCAM, MCOLN1, MED8, MFN2, MIA, MINAR1, MITF,
MLANA, MMP8, MRPL44, MTSS1, MYEF2, MYO1D, NARS2, NBL1, NCK2, NLK, NPL, PACSIN2, PAX3, PDE3A, PDE4DIP, PHACTR1, PIK3R3, PIR, PKLR, PKNOX2, PLA1A, PLEKHB1, PLEKHO2, PLSCR1, PMEL,
PNPLA3, PNPLA4, PPFIBP2, PPT2, PRKD3, PRR4, PSEN2, PTP4A1, PYCARD, PYGB, QPCT, RAB27A, RAB38, RAB3GAP2, RB1, RBM19, RCAN1, RDH8, RENBP, RGL1, RGS1, RGS12, RLBP1, RNF19A, ROPN1B,
RPS6KA5, RYBP, SAMM50, SCUBE3, SDCBP, SERPINF1, SLC11A2, SLC22A1, SLC24A1, SLC6A8, SLC7A1, SMARCA2, SNX10, SORT1, SPART, SPRYD7, SS18L1, ST3GAL6, STX3, STX7, SULT1C2, TAOK3, TBC1D4, TDRD3, TEX41,
TFAP2A, THBS2, TIMP2, TMBIM4, TMX4, TNFRSF14, TRAK2, TRIB2, TRIB3, TTC39A, TYRP1, UBL3, WFDC1, WIPF1, WWP2, ZC3H13, ZEB2, ZFAND6, ZFYVE16, ZNF593, ZNF749

Gene set: UACC257
